splenic marginal zone lymphoma
Rattus norvegicus, Rat Genome Database disease ontology annotations

A marginal zone B-cell lymphocyte located in the spleen comprised of B-cells in place of white pulp.

Identifier: DOID:0050750
Synonyms: splenic lymphoma with villous lymphocytes; splenic marginal zone B-cell lymphoma
Parent terms: is a marginal zone lymphoma; is a bone marrow cancer; is a spleen cancer
Evidence codes: ISO sequence orthology

Genes annotated directly (1):
- Cd79b (CD79b molecule): ISO PMID:10329919
